Organism: Rattus norvegicus
Source: Gene Ontology annotations
Aspect: biological process
Evidence codes: IDA direct assay; IEA electronic annotation; IMP mutant phenotype; ISO sequence orthology

Genes annotated directly (10):
- Abcc2 (ATP binding cassette subfamily C member 2): involved in, IDA PMID:12085350
- Ckb (creatine kinase B): involved in, IMP PMID:16336223
- Faslg (Fas ligand): involved in, IDA PMID:18045865
- Kcne3 (potassium voltage-gated channel subfamily E regulatory subunit 3): involved in, IEA
- Kcnq1 (potassium voltage-gated channel subfamily Q member 1): involved in, ISO
- Ptk2 (protein tyrosine kinase 2): involved in, IMP PMID:16040720
- Slc12a5 (solute carrier family 12 member 5): involved in, IEA; ISO
- Stk39 (serine threonine kinase 39): involved in, IEA; ISO
- Tbxas1 (thromboxane A synthase 1): involved in, IMP PMID:12023941
- Wnk4 (WNK lysine deficient protein kinase 4): involved in, IEA; ISO

Genes annotated directly: acts upstream of or within, ISO (4):
Cacna1a, Slc12a2, Spp1, Umod

GO term: intracellular chloride ion homeostasis
A homeostatic process involved in the maintenance of a steady state level of chloride ions within a cell.
Identifier: GO:0030644
Synonyms: cellular chloride ion homeostasis
Parent terms: is a intracellular monoatomic anion homeostasis; is a chloride ion homeostasis
